GO term: positive regulation of blood vessel branching
Species: Homo sapiens
Database: Gene Ontology annotations
Description: Any process that activates or increases the frequency, rate or extent of blood vessel branching.
Identifier: GO:1905555
Synonyms: positive regulation of branching involved in blood vessel morphogenesis; up regulation of branching involved in blood vessel morphogenesis; up regulation of patterning of blood vessels; up-regulation of branching involved in blood vessel morphogenesis; up-regulation of patterning of blood vessels; upregulation of branching involved in blood vessel morphogenesis
Parent terms: is a positive regulation of angiogenesis; is a positive regulation of morphogenesis of an epithelium; is a regulation of blood vessel branching
Regulates: positively regulates branching involved in blood vessel morphogenesis
Aspect: biological process
Evidence codes: IDA direct assay; IEA electronic annotation; IMP mutant phenotype

Genes annotated directly (6):
- ABL1 (ABL proto-oncogene 1, non-receptor tyrosine kinase): involved in, IEA
- MDK (midkine): involved in, IMP PMID:19060126
- FGF2 (fibroblast growth factor 2): involved in, IDA (part of endothelial cell) PMID:20123964
- VEGFA (vascular endothelial growth factor A): involved in, IDA (part of endothelial cell) PMID:20123964
- CTNNB1 (catenin beta 1): involved in, IMP PMID:20123964
- SIRT6 (sirtuin 6): involved in, IMP PMID:23201774
